# Anterior wedging of T12

Organism: Homo sapiens
Source: Human Phenotype Ontology gene annotations

An abnormality of the shape of the thoracic vertebra T12 such that it is wedge-shaped (narrow towards the front).

Genes with this phenotype in their diseases (2):
- FANCC (FA complementation group C): Fanconi anemia complementation group C (OMIM:227645, 1/1)
- BGN (biglycan): X-linked spondyloepimetaphyseal dysplasia (OMIM:300106)

Identifier: HP:0011940
Synonyms: Anterior wedging of the 12th thoracic vertebra; Wedge-shaped 12th thoracic vertebra
Parent terms: is a Vertebral wedging
